WAY-301357
Homo sapiens, Probes & Drugs

Targets (15):
- TP53 (tumor protein p53): biochemical pActivity 5.05
- RORC (RAR related orphan receptor C): biochemical pActivity 4.8
- RAB9A (RAB9A, member RAS oncogene family): biochemical pActivity 6.5
- SMN1 (survival of motor neuron 1, telomeric): biochemical pActivity 5.6
- MEN1 (menin 1): biochemical pActivity 4.8
- KMT2A (lysine methyltransferase 2A): biochemical pActivity 4.8
- NFKB1 (nuclear factor kappa B subunit 1): biochemical pActivity 6.41
- NFKB2 (nuclear factor kappa B subunit 2): biochemical pActivity 6.41
- AMPC: biochemical pActivity 4.0
- PHKA2 (phosphorylase kinase regulatory subunit alpha 2): biochemical pActivity 4.55
- ALDH1A1 (aldehyde dehydrogenase 1 family member A1): biochemical pActivity 4.4
- NPC1 (NPC intracellular cholesterol transporter 1): biochemical pActivity 6.3
- HSD17B10 (hydroxysteroid 17-beta dehydrogenase 10): biochemical pActivity 4.4
- RELA (RELA proto-oncogene, NF-kB subunit): biochemical pActivity 6.41
- KDM4E (lysine demethylase 4E): biochemical pActivity 4.45
